D-sorbitol catabolic process
Gallus gallus, Gene Ontology annotations

The chemical reactions and pathways resulting in the breakdown of sorbitol (D-glucitol), one of the ten stereoisomeric hexitols. It can be derived from glucose by reduction of the aldehyde group.

Identifier: GO:0006062
Synonyms: sorbitol breakdown; sorbitol catabolism; sorbitol degradation
Parent terms: is a D-sorbitol metabolic process; is a hexitol catabolic process
Aspect: biological process
Evidence codes: IBA biological aspect of ancestor; IDA direct assay

Genes annotated directly (1):
- SORD (sorbitol dehydrogenase): involved in, IDA PMID:15649778; IBA
